# Outer Dynein Arm (GO:0036157)

Organism: Homo sapiens
Source: Enrichr library GO Cellular Component 2026
Set type: genes annotated to a Gene Ontology cellular component
Resource: http://www.geneontology.org/

Genes (9):
- DNAI1 (dynein axonemal intermediate chain 1)
- CFAP70 (cilia and flagella associated protein 70)
- ODAD1 (outer dynein arm docking complex subunit 1)
- DNAH8 (dynein axonemal heavy chain 8)
- NME8 (NME/NM23 family member 8)
- DNAH17 (dynein axonemal heavy chain 17)
- DNAH5 (dynein axonemal heavy chain 5)
- DNAI2 (dynein axonemal intermediate chain 2)
- DNAL1 (dynein axonemal light chain 1)
